hsa-miR-26b-5p (part 1 of 3)
Homo sapiens, DIANA-TarBase v9

Targets supported by CLASH, HITS-CLIP, PAR-CLIP (1):
SRPRA

Targets supported by CLASH, HITS-CLIP, qCLASH (1):
- ATP9A (ATPase phospholipid transporting 9A)

Targets supported by Chimeric fragments (1):
TRMT10A

Targets supported by Chimeric fragments, HITS-CLIP (2):
KLF5 CDC7

Targets supported by Chimeric fragments, HITS-CLIP, Microarrays, PAR-CLIP (4):
FZD5, ASNS, FBXO3, FAM168B

Targets supported by Chimeric fragments, HITS-CLIP, Microarrays, PAR-CLIP, qCLASH (1):
USP3

Targets supported by Chimeric fragments, HITS-CLIP, PAR-CLIP (28):
- KLHL15 (kelch like family member 15)
- SERBP1 (SERPINE1 mRNA binding protein 1)
- SLC19A2 (solute carrier family 19 member 2)
- PMAIP1 (phorbol-12-myristate-13-acetate-induced protein 1)
- MCL1 (MCL1 apoptosis regulator, BCL2 family member)
- TFAM (transcription factor A, mitochondrial)
- VANGL2 (VANGL planar cell polarity protein 2)
- GAN (gigaxonin)
- SACS (sacsin molecular chaperone)
- KLHL24 (kelch like family member 24)
- BBX (BBX high mobility group box domain containing)
- YWHAG (tyrosine 3-monooxygenase/tryptophan 5-monooxygenase activation protein gamma)
- CCDC47 (coiled-coil domain containing 47)
- RTN3 (reticulon 3)
- ZBTB18 (zinc finger and BTB domain containing 18)
- FLVCR1 (FLVCR choline and heme transporter 1)
- KCMF1 (potassium channel modulatory factor 1)
- CHSY1 (chondroitin sulfate synthase 1)
- PIK3R1 (phosphoinositide-3-kinase regulatory subunit 1)
- MYO9A (myosin IXA)
- USP37 (ubiquitin specific peptidase 37)
- GTSE1 (G2 and S-phase expressed 1)
- EPB41L3 (erythrocyte membrane protein band 4.1 like 3)
- RFK (riboflavin kinase)
- METAP2 (methionyl aminopeptidase 2)
- MYLIP (myosin regulatory light chain interacting protein)
- ATPAF1 (ATP synthase mitochondrial F1 complex assembly factor 1)
- SESN3 (sestrin 3)

Targets supported by Chimeric fragments, HITS-CLIP, PAR-CLIP, qCLASH (4):
ZBTB37, MAT2A, ADM, SOX4

Targets supported by Chimeric fragments, PAR-CLIP (2):
- ATP5F1C (ATP synthase F1 subunit gamma)
- HOXA9 (homeobox A9)

Targets supported by Chimeric fragments, qCLASH (1):
- FTL (ferritin light chain)

Targets supported by HITS-CLIP (3834):
A2M, A4GNT, AADAC, AADAT, AARS1, AARS2, AASDH, ABAT, ABCA2, ABCA3, ABCA5, ABCA8, ABCB1, ABCB10, ABCB7, ABCB9, ABCC1, ABCC2, ABCC4, ABCC9, ABCF2, ABCF2-H2BK1, ABCG1, ABHD13, ABHD14B,
ABHD16A, ABHD3, ABHD4, ABHD8, ABI2, ABI3BP, ABL1, ABR, ABTB2, AC025283.2, ACAD10, ACAD9, ACAN, ACAT2, ACER2, ACKR3, ACO1, ACOT4, ACOT7, ACOX1, ACP1, ACP2, ACP3, ACSL5, ACSL6,
ACSS2, ACTL6A, ACTN2, ACTR10, ACTR2, ACTR3B, ACVR1B, ACYP1, ADA2, ADAM12, ADAM22, ADAM23, ADAMTS3, ADAMTS4, ADAMTS5, ADAMTS9, ADAMTSL1, ADAMTSL2, ADARB1, ADAT2, ADCK2, ADCY2, ADCY3, ADCY4, ADCY5,
ADCYAP1R1, ADD2, ADGRA3, ADGRB3, ADGRF5, ADGRG1, ADGRG2, ADGRL3, ADGRV1, ADH5, ADORA2B, ADRA1B, ADRB1, ADRB2, ADSS2, AFF2, AFF3, AFG1L, AFG2A, AFMID, AFP, AGA, AGAP3, AGGF1, AGK,
AGO4, AGTPBP1, AHCTF1, AHCYL1, AHCYL2, AHI1, AIRIM, AJAP1, AK5, AK7, AKAP1, AKAP13, AKAP6, AKAP7, AKAP8, AKIP1, AKT2, ALAS1, ALB, ALCAM, ALDH1A1, ALDH1A3, ALDH1L2, ALDH5A1, ALDH6A1,
ALDOA, ALG6, ALG8, ALKBH1, ALS2, AMACR, AMBP, AMER1, AMER2, AMER3, AMFR, AMIGO1, AMIGO2, AMIGO3, AMMECR1L, AMOT, AMOTL2, AMPH, ANAPC4, ANGEL1, ANGPT2, ANGPTL2, ANK1, ANK2, ANK3,
ANKAR, ANKH, ANKHD1, ANKHD1-EIF4EBP3, ANKRA2, ANKRD13C, ANKRD17, ANKRD26, ANKRD27, ANKRD36, ANKRD36C, ANKRD49, ANKRD63, ANKS1A, ANKS1B, ANKS6, ANLN, ANO1, ANO10, ANO3, ANO4, ANO8, ANXA6, AOPEP, AP1AR,
AP1M1, AP2A2, AP3B1, AP3S1, AP3S2, AP4B1, APBA1, APBA2, APC, APC2, APCDD1, APCDD1L, APEH, APLF, APLP1, APMAP, APOA2, APOB, APOBEC2, APOD, APOL1, APOL6, APOOL, APPL1, AQP1,
ARB2A, ARFGAP3, ARFIP1, ARG1, ARHGAP10, ARHGAP11A-SCG5, ARHGAP11B, ARHGAP18, ARHGAP19, ARHGAP19-SLIT1, ARHGAP21, ARHGAP33, ARHGAP42, ARHGAP45, ARHGAP8, ARHGEF10, ARHGEF17, ARHGEF3, ARHGEF40, ARHGEF6, ARHGEF7, ARHGEF9, ARID5B, ARL1, ARL14EP,
ARL2, ARL2-SNX15, ARL6, ARL6IP5, ARL9, ARMC5, ARMC6, ARMC9, ARMCX1, ARMCX5-GPRASP2, ARMCX6, ARPC1A, ARPC2, ARPC4-TTLL3, ARPIN, ARPIN-AP3S2, ARPP21, ARRDC4, ARSB, ARSG, ARSJ, ART3, ARV1, ASAH1, ASB7,
ASCL1, ASF1A, ASH2L, ASIC2, ASL, ASPNAT, ASPRV1, ASRGL1, ASTN1, ATAD1, ATAD3A, ATCAY, ATE1, ATF1, ATG12, ATG14, ATG2B, ATG4A, ATG4C, ATG7, ATOSB, ATP11B, ATP11C, ATP13A2, ATP1A2,
ATP1B2, ATP1B3, ATP2B3, ATP2B4, ATP2C1, ATP5F1A, ATP5MF-PTCD1, ATP5MG, ATP5MGL, ATP5PB, ATP6V0A1, ATP6V0A2, ATP6V1C1, ATP6V1G2-DDX39B, ATP6V1H, ATP7A, ATP8A1, ATP8A2, ATRNL1, ATXN10, ATXN7, AURKA, AVPR1A, AXL, AZIN2,
B3GALNT1, B3GALNT2, B3GALT2, B4GALT4, BABAM2, BACE2, BACH2, BAG5, BAHCC1, BAMBI, BANK1, BANP, BAZ1A, BAZ2B, BBOX1, BBS12, BBS2, BCAM, BCAS1, BCAS3, BCKDHA, BCL2, BCL2L13, BCL2L2, BCL6,
BCL9, BCO2, BCORL1, BCR, BDH1, BDNF, BEND3, BEND6, BEST1, BGN, BHMT2, BICC1, BICD1, BICD2, BIN1, BIRC3, BIVM, BKGD, BLM, BLMH, BLOC1S5-TXNDC5, BLTP3B, BMERB1, BMP7, BMPR1B,
BMS1, BNIP3, BOD1L1, BOP1, BORCS5, BORCS7, BPTF, BRAP, BRCA1, BRD10, BRD7, BRF1, BRINP2, BRIP1, BSN, BTAF1, BTBD1, BTBD8, BTF3, BTLA, BTNL9, C10orf71, C11orf68, C11orf87, C14orf132,
C16orf46, C17orf100, C17orf113, C17orf75, C18orf32, C19orf12, C1orf115, C1orf198, C1orf21, C1orf50, C1orf53, C1QL3, C1QTNF3-AMACR, C1QTNF4, C22orf39, C2CD2L, C2CD3, C2orf68, C3orf80, C4A, C4BPB, C4orf54, C6orf136, C6orf62, C6orf89,
C7orf25, C8orf82, C9orf40, C9orf72, C9orf78, CA10, CAB39, CACHD1, CACNA1A, CACNA1H, CACNA1I, CACNA2D1, CACNA2D3, CACNB1, CACYBP, CADM2, CADM3, CADPS, CADPS2, CALCOCO1, CALCRL, CALR, CAMK1D, CAMK1G, CAMK2A,
CAMK2D, CAMK2G, CAMK2N1, CAMLG, CAMSAP2, CAMSAP3, CAMTA1, CAND2, CANT1, CAP2, CAPN3, CAPN7, CARF, CARS1, CASQ2, CASTOR2, CAT, CAVIN4, CBFA2T3, CBLB, CBLN4, CBR1, CBX2, CBX4, CC2D1B,
CCAR2, CCDC102B, CCDC120, CCDC126, CCDC134, CCDC136, CCDC141, CCDC149, CCDC158, CCDC171, CCDC180, CCDC184, CCDC30, CCDC51, CCDC57, CCDC61, CCDC66, CCDC68, CCDC71L, CCDC77, CCDC82, CCDC85A, CCDC87, CCDC89, CCDC90B,
CCDC92, CCDC92B, CCN3, CCNA1, CCNC, CCND3, CCNJ, CCNO, CCNQ, CCNY, CCNYL1, CCSER1, CCZ1, CCZ1B, CD109, CD163, CD163L1, CD200, CD274, CD302, CD320, CD34, CD46, CD83, CD93,
CDADC1, CDC14A, CDC16, CDC42BPA, CDC6, CDCA7, CDCA7L, CDCA8, CDH10, CDH11, CDH18, CDH19, CDH20, CDH3, CDH4, CDH6, CDH7, CDH8, CDIN1, CDIP1, CDK17, CDK5RAP2, CDK7, CDKN2C, CDKN3,
CDON, CDYL, CDYL2, CEACAM6, CEBPG, CELF5, CELSR1, CEMIP, CENPB, CENPE, CENPI, CENPK, CENPL, CENPP, CENPT, CEP104, CEP112, CEP126, CEP152, CEP162, CEP170, CEP20, CEP250, CEP290, CEP57,
CEP57L1, CEP63, CEP68, CEP70, CEP78, CEP85L, CEP89, CERKL, CETN2, CFAP20, CFAP206, CFAP263, CFAP298, CFAP36, CFAP418, CFAP44, CFAP68, CFAP70, CFDP1, CGRRF1, CHCHD6, CHD1L, CHD5, CHL1, CHMP1B,
CHMP4B, CHMP5, CHN1, CHODL, CHPT1, CHRAC1, CHRDL1, CHRM3, CHRNA5, CHRNB2, CHST11, CHST9, CHSY3, CHTOP, CHURC1-FNTB, CIBAR1, CIITA, CINP, CIRBP, CISD2, CIT, CKAP5, CKMT1B, CKMT2, CLASP1,
CLASP2, CLCN5, CLCN7, CLDN3, CLDN5, CLEC14A, CLGN, CLHC1, CLIC1, CLIC6, CLIP2, CLK1, CLPB, CLPX, CLTCL1, CLVS2, CMPK2, CMSS1, CMTM3, CMTM4, CMTM7, CMTR1, CNDP1, CNDP2, CNKSR2,
CNOT10, CNOT11, CNOT12, CNOT2, CNOT6L, CNOT8, CNP, CNR1, CNTN1, CNTN3, CNTN4, CNTNAP2, CNTNAP4, CNTNAP5, COA6, COBL, COBLL1, COCH, COG4, COG5, COG6, COG7, COL1A1, COL24A1, COL25A1,
COL4A1, COL5A2, COL6A1, COL6A3, COL8A1, COLGALT2, COMMD8, COPA, COPG2, COPS2, COPS7B, COQ10B, COQ3, COQ5, CORO2B, CORO7-PAM16, COX11, COX20, COXFA4, CP, CPA2, CPAP, CPB1, CPEB1, CPED1,
CPLANE1, CPLX2, CPNE2, CPNE3, CPQ, CPT1A, CRABP2, CRB1, CRB2, CRBN, CREB3L1, CREG2, CREM, CRHR2, CRIPT, CRKL, CRLS1, CROT, CRY2, CRYBG1, CRYBG3, CRYM, CSAD, CSF1R, CSF3,
CSGALNACT1, CSMD1, CSMD2, CSMD3, CSNK1E, CSNK2B, CSRNP3, CSRP2, CSTB, CSTF2, CSTPP1, CTDP1, CTDSPL, CTIF, CTNNA2, CTNNA3, CTNNAL1, CTNNBIP1, CTNND1, CTNND2, CTPS1, CTPS2, CTR9, CTSO, CTSS,
CTTNBP2, CTXN3, CUBN, CUEDC1, CUL4A, CUZD1, CWC22, CX3CL1, CX3CR1, CXCL12, CXCL8, CYB561D1, CYB5A, CYB5B, CYB5R5, CYFIP2, CYP1A1, CYP20A1, CYP26B1, DAAM1, DACH1, DACT1, DAGLB, DAP, DAP3,
DAPK1, DARS1, DBNL, DCAF1, DCAF11, DCAF17, DCAF4, DCAF4L2, DCAF5, DCDC2, DCHS1, DCLK1, DCLRE1B, DCN, DCPH1, DCTN1, DCTN2, DCUN1D1, DCUN1D4, DCX, DCXR, DDA1, DDIT3, DDR2, DDX1,
DDX18, DDX19A, DDX31, DDX46, DDX50, DDX52, DDX54, DDX55, DDX56, DECR1, DEF8, DEGS2, DELE1, DEMA1, DENND11, DENND2B, DENND2D, DENND4C, DENR, DEPDC1, DEPDC5, DERPC, DESI1, DESI2, DEXI,
DGKA, DGKB, DGKD, DGKE, DGKG, DGKH, DGLUCY, DHDDS, DHPS, DHX29, DHX33, DHX34, DHX36, DHX8, DIDO1, DIP2A, DIPK1A, DIRAS2, DIS3L, DIS3L2, DISC1, DISP2, DISP3, DIXDC1, DKK3,
DLAT, DLC1, DLD, DLG1, DLG2, DLG4, DLX1, DLX2, DMAP1, DMC1, DNAH10, DNAH17, DNAH2, DNAH5, DNAH9, DNAJA4, DNAJB1, DNAJB12, DNAJB14, DNAJB5, DNAJC1, DNAJC10, DNAJC15, DNAJC17, DNAJC18,
DNAJC21, DNAJC24, DNAJC27, DNAJC5, DNAJC7, DNAJC8, DNER, DNM3, DNTTIP2, DOC2B, DOCK11, DOCK3, DOCK4, DOCK6, DOCK7, DOCK8, DOK4, DOK6, DOLK, DOLPP1, DOP1B, DORIP1, DPF1, DPH5, DPM3,
DPP10, DPP4, DPP6, DPT, DPY19L2, DPY19L3, DPY19L4, DPYD, DPYSL5, DR1, DRGX, DRP2, DSG1, DSN1, DTNA, DTWD1, DTX3L, DTX4, DUS4L-BCAP29, DUSP10, DUSP11, DUSP16, DUSP19, DUSP28, DUSP3,
DUSP8, DYM, DYNC1I2, DYNC1LI1, DYNC2H1, DYNLT1, DYRK2, DYSF, DZANK1, DZIP1, DZIP3, E2F4, E2F5, E2F6, E2F8, EARS2, EBAG9, EBF1, EBF3, ECI2, ECM1, EDEM1, EDIL3, EDNRA, EDNRB,
EEA1, EEF1AKMT3, EEF2K, EFCAB7, EFEMP1, EFNA5, EFNB2, EFR3B, EHBP1, EHD2, EHD3, EHD4, EHHADH, EID3, EIF1B, EIF2AK4, EIF2S1, EIF2S3B, EIF3F, EIF3L, EIF3M, EIF4E2, EIF4E3, EIF4G3, EIF5A2,
EIPR1, ELAC2, ELAPOR2, ELF3, ELF5, ELFN1, ELL, ELMO3, ELMOD1, ELOVL4, ELOVL5, ELOVL7, ELP2, ELP3, ELP4, EMC1, EMC10, EMD, EML2, EML4, EML5, EML6, EMP2, ENAH, ENG,
ENGASE, ENPP1, ENPP4, ENSG00000100101, ENSG00000125695, ENSG00000196826, ENSG00000197991, ENSG00000203546, ENSG00000213204, ENSG00000228144, ENSG00000241489, ENSG00000249319, ENSG00000249967, ENSG00000250644, ENSG00000254553, ENSG00000255330, ENSG00000255432, ENSG00000255508, ENSG00000255872, ENSG00000256206, ENSG00000256500, ENSG00000256646, ENSG00000256861, ENSG00000257921, ENSG00000258461,
ENSG00000258539, ENSG00000258653, ENSG00000259522, ENSG00000259529, ENSG00000259753, ENSG00000260342, ENSG00000260537, ENSG00000261147, ENSG00000262660, ENSG00000263020, ENSG00000263809, ENSG00000264058, ENSG00000266076, ENSG00000266302, ENSG00000267022, ENSG00000267228, ENSG00000267303, ENSG00000267318, ENSG00000267618, ENSG00000268173, ENSG00000269547, ENSG00000271741, ENSG00000272617, ENSG00000272772, ENSG00000272897,
ENSG00000272916, ENSG00000273025, ENSG00000273088, ENSG00000273154, ENSG00000273217, ENSG00000273259, ENSG00000274944, ENSG00000281593, ENSG00000281883, ENSG00000281938, ENSG00000282034, ENSG00000282278, ENSG00000283189, ENSG00000283201, ENSG00000283228, ENSG00000283321, ENSG00000283761, ENSG00000283782, ENSG00000284057, ENSG00000284431, ENSG00000284461, ENSG00000284773, ENSG00000284946, ENSG00000284952, ENSG00000284969,
ENSG00000284989, ENSG00000285000, ENSG00000285130, ENSG00000285238, ENSG00000285542, ENSG00000285547, ENSG00000285589, ENSG00000285602, ENSG00000285625, ENSG00000285645, ENSG00000285791, ENSG00000285827, ENSG00000285839, ENSG00000285901, ENSG00000285932, ENSG00000285942, ENSG00000285953, ENSG00000285982, ENSG00000285991, ENSG00000286192, ENSG00000286239, ENSG00000286905, ENSG00000287694, ENSG00000287725, ENSG00000288591,
ENSG00000288637, ENSG00000288640, ENSG00000288671, ENSG00000288674, ENSG00000288684, ENSG00000288698, ENSG00000288699, ENSG00000288710, ENSG00000288721, ENSG00000288725, ENSG00000288894, ENSG00000289027, ENSG00000289282, ENSG00000289503, ENSG00000289517, ENSG00000289685, ENSG00000289694, ENSG00000289695, ENSG00000289697, ENSG00000289724, ENSG00000289747, ENSG00000290180, ENSG00000290183, ENSG00000290230, ENSG00000290263,
ENSG00000290315, ENSG00000291314, ENTPD3, ENTPD6, ENY2, EOGT, EOMES, EPB41L1, EPB41L4B, EPB41L5, EPDR1, EPG5, EPHA3, EPHA4, EPHA5, EPHA6, EPHA7, EPHB2, EPHB4, EPHX4, EPN2, ERBB2, ERBB3, ERBB4, ERC2,
ERCC4, ERCC5, ERCC6, ERGIC2, ERGIC3, ERI3, ERICH3, ERLIN2, ERMARD, ERMN, ERMP1, ERO1B, ESCO1, ESD, ESR1, ESRRG, ESYT1, ESYT2, ETNPPL, ETS2, ETV6, EVI5, EXOC1, EXOC3, EXOC4,
EXOC5, EXOC6, EXOSC2, EXOSC3, EXTL1, EXTL2, EYA1, EZH1, F11R, F2R, FA2H, FAAH, FAHD1, FAIM2, FAM107B, FAM114A1, FAM117B, FAM120AOS, FAM120B, FAM120C, FAM124A, FAM133A, FAM133B, FAM135B, FAM13B,
FAM13C, FAM153A, FAM161A, FAM161B, FAM169A, FAM171B, FAM184A, FAM20C, FAM219A, FAM234B, FAM24B-CUZD1, FAM47E, FAM47E-STBD1, FAM78A, FANCB, FANCI, FANCL, FAP, FARSA, FASTKD1, FAT3, FAT4, FAXC, FBN2, FBP1,
FBXL12, FBXL13, FBXL17, FBXL4, FBXL7, FBXO22, FBXO25, FBXO30, FBXO32, FBXO33, FBXO36, FBXO38, FBXO41, FBXO9, FCER1G, FCGBP, FCGR2A, FCHO2, FCHSD2, FCRLB, FDPS, FDX1, FGA, FGD4, FGD6,
FGF1, FGF12, FGF13, FGF14, FGF7, FGFR2, FGG, FHL2, FHOD1, FIBP, FILIP1, FILIP1L, FIP1L1, FITM2, FKBP1A, FKBP1B, FKBP3, FKBP5, FKBP7, FKBPL, FLG, FLNA, FLOT1, FLRT2, FLRT3,
FLT1, FMNL3, FMO2, FNBP1, FNDC4, FNDC5, FNDC7, FNIP2, FNTB, FOCAD, FOS, FOXC1, FOXF1, FOXN2, FOXO1, FOXP4, FPGT-TNNI3K, FRA10AC1, FRAT1, FREM3, FRK, FRMD4A, FRMD5, FRRS1L, FRY,
FRYL, FSBP, FSD1L, FSTL4, FTO, FUCA2, FUT9, FXN, FXYD3, FXYD6, FYCO1, FYN, FZD3, FZD8, G6PC2, GAB1, GAB2, GABBR2, GABRA4, GABRA5, GABRB2, GABRG1, GABRG2, GALC, GALK2,
GALNT13, GALNT17, GALNT4, GALR1, GAP43, GAREM1, GARNL3, GARRE1, GART, GAS2L3, GAS7, GATA3, GATB, GATD1, GBA2, GBX2, GCC2, GCDH, GDA, GDAP2, GDF7, GDPD1, GEMIN6, GFPT2, GFRA1,
GGA1, GGCT, GGCX, GGPS1, GGT6, GIGYF1, GIMAP4, GIN1, GIPC1, GIPC3, GJC1, GK5, GLB1, GLB1L, GLCCI1, GLDC, GLDN, GLI3, GLIS3, GLMN, GLO1, GLRA2, GLRB, GLS2, GLT1D1,
GLTP, GLUD1, GLUD2, GLUL, GMEB1, GMPPB, GMPR2, GMPS, GNAI1, GNAI2, GNAI3, GNAL, GNAO1, GNAQ, GNAZ, GNG11, GNG4, GNG5B, GNL1, GNL3L, GNPAT, GNPTAB, GNS, GOLGA1, GOLGA5,
GOLGA7, GOLM2, GOLPH3, GON4L, GORASP1, GORASP2, GOT1, GPAT3, GPAT4, GPATCH11, GPATCH4, GPBP1, GPD1L, GPD2, GPM6A, GPM6B, GPN1, GPR12, GPR137B, GPR137C, GPR153, GPR155, GPR158, GPR161, GPR26,
GPR37, GPR45, GPR6, GPRASP1, GPRASP2, GPRASP3, GPRIN1, GPRIN3, GPSM1, GPSM2, GPSM3, GPX3, GPX8, GRAMD2B, GRB10, GREM1, GRHPR, GRIA1, GRIA2, GRIA3, GRIA4, GRIK1, GRIK4, GRIN2A, GRM1,
GRM3, GRM7, GRSF1, GSAP, GSR, GSS, GSTM2, GSTM3, GSTM4, GTF2E1, GTF2H1, GTF2H2, GTF2H5, GTF2I, GTF3C3, GTF3C6, GTPBP10, GUCY1B1, GULP1, GVQW3, GYG1, H1-4, H2AC25, H2AJ, H3C2,
H3C7, H4C8, HABP4, HACD2, HACE1, HACL1, HADHA, HAND2, HAPSTR2, HARBI1, HBP1, HCLS1, HCN1, HDAC1, HDAC3, HDAC4, HDAC6, HDAC8, HDGFL3, HDHD2, HDLBP, HEATR1, HEATR3, HEATR5A, HEATR5B,
HEBP2, HECTD2, HECW1, HECW2, HELQ, HELZ, HENMT1, HERC1, HERC2, HERC3, HERC4, HERPUD2, HES6, HFE, HGSNAT, HHAT, HHIP, HIBADH, HIBCH, HIF1AN, HINFP, HIVEP2, HLA-DRB1, HLA-DRB5, HLF,
HLTF, HMCN1, HMG20A, HMGN3, HMGN4, HNF1B, HNMT, HNRNPA1L2, HNRNPA1L3, HNRNPH3, HNRNPUL2-BSCL2, HOMER1, HOMEZ, HOOK1, HOOK3, HOPX, HOXA5, HOXA7, HOXB13, HOXB3, HOXC10, HOXC11, HPCA, HPCAL4, HPS5,
HPS6, HPSE, HRH1, HS3ST1, HS3ST2, HS3ST4, HS6ST3, HSCB, HSD17B13, HSD17B6, HSDL1, HSDL2, HSPD1, HSPE1-MOB4, HSPH1, HTATIP2, HTR1B, HTR2A, HUS1, HYCC2, HYPK, ICA1, ICAM2, ICE2, ID2,
ID4, IDH3G, IFFO2, IFI30, IFIT2, IFNAR1, IFNAR2, IFNAR2-IL10RB, IFT172, IFT57, IFT70A, IFT81, IFT88, IGBP1, IGFBP1, IGFBP5, IGFBP7, IGIP, IGSF9B, IKBIP, IL16, IL17RA, IL18R1, IL1A, IL1RAP,
IL1RAPL1, IL24, IL32, IL4R, IL6ST, ILDR2, IMPA1, IMPDH1, INA, INO80, INPP1, INPP4A, INPP4B, INTS10, INTS5, INTS6, INTS6L, IPCEF1, IPO11, IPO13, IPO9, IQCJ-SCHIP1, IQUB, IRAG1, IRAG2,
IRAK3, IRAK4, IREB2, IRF2, IRF2BP1, IRS1, IRX2, ISCA1, ITGA5, ITGA6, ITGA7, ITGAL, ITGB3, ITGB7, ITIH5, ITPKA, ITPR2, ITPR3, ITPRIPL1, ITSN1, JADE2, JAG1, JAK2, JAKMIP2, KALRN,
KANK1, KARS1, KAT7, KAT8, KATNAL2, KATNBL1, KBTBD11, KBTBD11-OT1, KBTBD3, KBTBD4, KBTBD6, KBTBD8, KCNA1, KCNA3, KCNC2, KCND2, KCND3, KCNG3, KCNH1, KCNH7, KCNH8, KCNJ2, KCNJ3, KCNK10, KCNK6,
KCNMA1, KCNMB4, KCNN3, KCNQ3, KCNQ4, KCNQ5, KCNT2, KCNV1, KCTD10, KCTD15, KCTD16, KCTD20, KCTD6, KCTD8, KDM1A, KDM1B, KDM4B, KDM5A, KDM6A, KDR, KGD4, KHDRBS2, KHDRBS3, KHSRP, KIAA0408,
KIAA0513, KIAA0586, KIAA0753, KIAA0825, KIAA1217, KIAA1549, KIAA1549L, KIAA1586, KIAA1671, KIAA1958, KICS2, KIDINS220, KIF11, KIF13A, KIF14, KIF16B, KIF18A, KIF18B, KIF20B, KIF21A, KIF2C, KIF3A, KIF3C, KIF5A, KIFAP3,
KIN, KL, KLC1, KLF15, KLF4, KLF6, KLF7, KLF9, KLHDC1, KLHDC2, KLHL1, KLHL13, KLHL18, KLHL2, KLHL20, KLHL22, KLHL27, KLHL29, KLHL31, KLHL36, KLHL4, KLHL41, KLHL7, KLHL9, KLLN,
KMT2A, KMT2E, KNDC1, KNOP1, KRABD2, KRR1, KRT19, KRTCAP2, KSR2, KTI12, KYAT1, L3MBTL4, LACC1, LAMA2, LAMB1, LAMC2, LAMP5, LANCL2, LAP3, LAPTM5, LARGE1, LARP1B, LARP6, LARS1, LAS1L,
LAYN, LCA5, LCMT1, LCP2, LDB3, LDLRAD3, LDLRAD4, LEF1, LEMD2, LEO1, LEPR, LETM2, LGALS8, LGI1, LGR5, LIMCH1, LIMK1, LIMS1, LIN54, LIN7A, LINGO2, LINGO3, LINS1, LIPA, LIPH,
LIX1, LIX1L, LLGL1, LMBR1L, LMBRD1, LMLN, LMO2, LMO3, LMO4, LMO7, LMOD2, LNPK, LOC122526780, LOC122539214, LOC128092252, LOC128125816, LOC128706665, LONP2, LONRF1, LONRF2, LOX, LPAR1, LPAR3, LPAR4, LPCAT2,
LRATD2, LRCH2, LRCH3, LRCH4, LRFN5, LRIF1, LRIG2, LRP1, LRP2, LRP2BP, LRP6, LRP8, LRRC1, LRRC28, LRRC37B, LRRC3B, LRRC41, LRRC49, LRRC4C, LRRC55, LRRC57, LRRCC1, LRRFIP1, LRRK2, LRRN2,
LRRN3, LRRTM1, LRRTM2, LRRTM3, LSM12, LSM5, LTBP1, LTBP2, LTV1, LUC7L3, LUM, LUZP2, LY6G6C, LYPD3, LYPLA1, LYRM7, LYSMD2, LYST, LZIC, LZTFL1, LZTR1, MACO1, MACROH2A1, MAGED1, MAGEE1,
MAGEL2, MAGI1, MAGI2, MAGOHB, MAIP1, MAK16, MAMDC2, MAML1, MAML2, MAML3, MAMLD1, MAN2A1, MANEA, MANEAL, MAOA, MAOB, MAP10, MAP1A, MAP1LC3B, MAP2, MAP2K6, MAP3K2, MAP3K21, MAP3K8, MAP4,
MAP4K5, MAP6, MAP7D1, MAP9, MAPDA, MAPK10, MAPK3, MAPK8IP1, MAPK8IP3, MAPKAPK5, MAPKBP1, MAPRE2, MAPT, MARCHF11, MARCHF4, MARCHF8, MARCHF9, MARCKS, MARF1, MARK2, MARVELD2, MAS1, MAST2, MAST3, MATCAP2,
MATN2, MBD2, MBD5, MBD6, MBLAC2, MBNL1, MBNL3, MBOAT2, MCEE, MCF2, MCF2L2, MCM3AP, MCM8, MCM9, MCOLN1, MCPH1, MCTP1, MCU, MDC1, MDFIC, MDGA2, MDH1B, MED12L, MED14, MED24,
MED7, MEDAG, MEGF10, MEIS1, MEMO1, MERTK, MEST, METTL17, METTL4, MFF, MFNG, MFSD6, MFSD8, MGAT4B, MGAT4C, MGMT, MIA-RAB4B, MICU1, MICU3, MIEF1, MIEF2, MIMS2, MINDY3, MINPP1, MIOS,
MIPEP, MIPOL1, MITF, MKRN1, MKS1, MKX, MLH1, MLH3, MLIP, MLLT11, MLST8, MMAA, MMAB, MMP16, MMP2, MMP24, MMRN1, MMS19, MN1, MNT, MOAP1, MOB1A, MOB4, MOCS3, MOG,
MON1B, MON2, MOSPD1, MOSPD2, MPP2, MPST, MRAP2, MRAS, MRE11, MRFAP1L1, MRM2, MRPL1, MRPL10, MRPL12, MRPL17, MRPL2, MRPL28, MRPL3, MRPL35, MRPL38, MRPL39, MRPL47, MRPL48, MRPL50, MRPS10,
MRPS11, MRPS23, MRPS27, MRPS5, MSANTD3, MSH2, MSH3, MSI1, MSL2, MSRA, MSRB2, MTBP, MTCH1, MTF1, MTHFD1, MTHFD1L, MTHFD2L, MTHFR, MTIF2, MTIF3, MTMR1, MTMR10, MTMR2, MTMR3, MTMR6,
MTMR7, MTNAP1, MTRF1L, MTSS1, MTSS2, MTTP, MTX2, MUC19, MUC3A, MVB12B, MVP, MXRA5, MXRA7, MYBL1, MYCBP, MYCL, MYG1, MYH1, MYH8, MYL3, MYLK, MYLK2, MYLK4, MYO1B, MYO1C,
MYO1E, MYO5A, MYO5B, MYO5C, MYO6, MYOCD, MYOM1, MYOM2, MYOZ2, MYSM1, MYZAP, MZT1, N4BP2, N4BP2L2, N4BP3, NAA16, NAALAD2, NADK2, NADSYN1, NAGPA, NALCN, NALF1, NAMPT, NANOS1, NANP,
NAP1L2, NAP1L3, NAP1L4, NAPB, NAPG, NATD1, NBAS, NBEA, NBEAL1, NBEAL2, NBN, NBPF1, NBPF12, NBR1, NCALD, NCAM1, NCAN, NCAPD2, NCAPD3, NCBP2L, NCK1, NCK2, NCKAP1L, NCKAP5, NCKIPSD,
NCOA4, NCOA7, NCOR2, NCR3LG1, NCS1, NDC1, NDN, NDRG1, NDRG2, NDST2, NDST3, NDUFAF4, NDUFAF5, NDUFAF7, NDUFC2, NDUFS1, NDUFS5, NDUFV2, NECAB1, NECTIN3, NEDD4, NEFH, NEFL, NEFM, NEGR1,
NEIL3, NEK10, NEK3, NEK4, NELFA, NELL1, NEURL4, NEXMIF, NF2, NFASC, NFATC2, NFATC4, NFE2L1, NFIL3, NFKBIZ, NFRKB, NFS1, NFU1, NFX1, NGDN, NGEF, NHEJ1, NHERF1, NHLRC2, NHLRC3,
NHS, NHSL3, NIBAN1, NICN1, NIF3L1, NINJ2, NIPA2, NIPAL3, NIPSNAP1, NIPSNAP3A, NIPSNAP3B, NKAIN1, NKAIN2, NKAPD1, NKIRAS1, NKRF, NKX3-1, NLGN1, NLRP2, NME2, NMI, NMNAT2, NNMT, NNT, NOAZFP,
NOB1, NOL10, NOL4L, NOL6, NOL8, NOM1, NOMO3, NOP58, NOS1, NOS1AP, NOS2, NOSTRIN, NOVA1, NPAS2, NPC1, NPEPL1, NPEPPS, NPNT, NPTX1, NR2C2, NR2C2AP, NR2F2, NR3C2, NR6A1, NRAP,
NRARP, NRCAM, NRDE2, NRG3, NRK, NRP2, NRXN1, NRXN3, NSMF, NSUN4, NSUN6, NSUN7, NT5C1A, NT5C1B-RDH14, NT5C2, NT5C3A, NT5DC1, NTM, NTN4, NTRK3, NUB1, NUBPL, NUDCD2, NUDT10, NUDT11,
NUDT12, NUDT15, NUDT2, NUDT21, NUDT5, NUMB, NUMBL, NUP107, NUP133, NUP188, NUP214, NUP35, NUP43, NUS1, NUSAP1, NWD2, NXPE3, NXPH1, NXT2, NYNRIN, OBSL1, OCIAD1, OCRL, ODR4, OGFOD2,
OGN, OGT, OIP5, OLA1, OLFM3, OLFML2A, OLFML2B, OPALIN, OPCML, OPRK1, OPTN, OR2L13, OR3A2, ORC3, ORC5, OSBP, OSBPL1A, OSBPL2, OSBPL3, OSBPL9, OSER1, OSTC, OTUD1, OTUD7A, OTUD7B,
OTULIN, OXR1, P2RX7, P2RY2, P3R3URF-PIK3R3, P4HA1, P4HTM, PABIR2, PACRGL, PACS1, PADI2, PAFAH1B1, PAIP2, PAIP2B, PAK3, PAK5, PALM3, PALMD, PALS2, PAM16, PAN2, PANK2, PANX1, PAPOLG, PAPSS1,
PAPSS2, PAQR3, PAQR8, PARD3B, PARG, PARN, PARP2, PARP8, PARPBP, PARVA, PASK, PAX8, PAX9, PAXIP1, PBDC1, PBRM1, PBX2, PC, PCBD1, PCBD2, PCDH1, PCDH11X, PCDH11Y, PCDH17, PCDH19,
PCDH20, PCDH8, PCDHA1, PCDHA2, PCDHA3, PCDHA5, PCDHA6, PCDHA8, PCDHA9, PCDHB11, PCDHB12, PCDHB14, PCDHB3, PCDHB5, PCDHGA12, PCDHGA3, PCDHGA4, PCDHGA6, PCDHGB1, PCDHGB2, PCDHGB6, PCDHGB7, PCDHGC3, PCDHGC4, PCGF5,
PCGF6, PCID2, PCK1, PCLO, PCMT1, PCNX2, PCSK7, PCYT1B, PCYT2, PDAP1, PDCD2, PDCD6IP, PDE10A, PDE1A, PDE1C, PDE2A, PDE3B, PDE4DIP, PDE5A, PDE7B, PDF, PDGFC, PDGFRB, PDIK1L, PDK2,
PDK3, PDLIM4, PDLIM5, PDPK1, PDS5A, PDXDC1, PDZD2, PDZD4, PEAK1, PEAR1, PECAM1, PECR, PEG3, PELI1, PEPD, PEX1, PEX11B, PEX16, PEX26, PEX3, PFDN6, PFKL, PGAP1, PGAP4, PGBD5,
PGM2L1, PGP, PGPEP1, PGR, PHACTR3, PHF1, PHF11, PHF12, PHF2, PHF20, PHF21A, PHF21B, PHF3, PHF6, PHF8, PHIP, PHKB, PHLPP1, PHRF1, PHTF1, PHYH, PI15, PIAS3, PIBF1, PICALM,
PIGB, PIGBOS1, PIGF, PIGG, PIGK, PIGO, PIGY, PIK3C3, PIK3CA, PIK3IP1, PIK3R3, PIK3R4, PINX1, PIP4K2C, PIP4P1, PIP4P2, PIP5K1B, PITPNA, PITPNB, PITPNM2, PJA1, PKN2, PKN3, PLA2G12A, PLA2G15,
PLA2R1, PLAA, PLAC8, PLAGL1, PLAGL2, PLAUR, PLBD1, PLBD2, PLCD4, PLCXD3, PLD1, PLD5, PLEKHA5, PLEKHB1, PLEKHF2, PLEKHG1, PLEKHG2, PLEKHG3, PLEKHH1, PLEKHM2, PLEKHO2, PLIN3, PLK4, PLOD1, PLOD3,
PLP1, PLPP4, PLPPR4, PLRG1, PLS3, PLSCR1, PLSCR4, PLXDC2, PM20D2, PMP2, PMPCB, PMS1, PNLIP, PNLIPRP1, PNMA1, PNMA2, PNMA3, PNMA8C, PNO1, PNRC1, PNRC2, POC1B, PODN, POF1B, POFUT1,
POGLUT1, POGLUT3, POLDIP3, POLE2, POLG2, POLK, POLR3B, POLR3C, POLR3E, POLR3F, POMT2, POPDC1, POU6F2, PPA1, PPARA, PPFIA1, PPFIA2, PPFIBP1, PPFIBP2, PPIG, PPIL4, PPIP5K2, PPM1H, PPM1J, PPM1K,
PPM1L, PPP1R11, PPP1R12B, PPP1R16B, PPP1R18, PPP1R2, PPP1R35, PPP1R36, PPP1R3C, PPP1R3D, PPP1R3F, PPP1R3G, PPP1R7, PPP2R2B, PPP2R2D, PPP2R3A, PPP2R3C, PPP2R5D, PPP4R3B, PPP4R4, PPP6R2, PPT2, PPT2-EGFL8, PPWD1, PRADC1,
PRAG1, PRDM10, PRDM4, PRDM5, PRDM6, PREB, PRELID3B, PRELP, PREP, PREX1, PREX2, PRIM1, PRIMA1, PRKAB1, PRKACB, PRKAG2, PRKAR1A, PRKAR1B, PRKAR2A, PRKCG, PRKD3, PRKG2, PRKRA, PRMT1, PRMT5,
PRNP, PROM1, PROS1, PROSER3, PROX1, PRP4K, PRPF3, PRPF38A, PRPF38B, PRPF4, PRPSAP2, PRR15, PRR15L, PRR5-ARHGAP8, PRRC1, PRRC2B, PRRX1, PRSS23, PRTFDC1, PRUNE1, PRUNE2, PRXL2A, PSD2, PSG2, PSIP1,
PSMA5, PSMB6, PSMC2, PSMD10, PSMD11, PSMD12, PSMD13, PSMD8, PSME3, PSMG1, PTCH1, PTCHD4, PTDSS2, PTGES3, PTGR1, PTGR3, PTH1R, PTK2B, PTK7, PTOV1, PTP4A1, PTPDC1, PTPN11, PTPN18, PTPN20,
PTPN23, PTPN3, PTPN5, PTPRA, PTPRD, PTPRE, PTPRK, PTPRZ1, PTS, PTX3, PUF60, PUM3, PURG, PUSL1, PWP1, PWWP3B, PYGO2, PYURF, QSOX2, QTMAN, R3HDM2, RAB11B, RAB11FIP2, RAB11FIP3, RAB17,
RAB1B, RAB28, RAB29, RAB2A, RAB2B, RAB31, RAB33B, RAB39B, RAB3C, RAB3GAP2, RAB3IL1, RAB3IP, RAB4B, RAB4B-EGLN2, RAB5A, RAB6B, RAB8B, RAB9A, RAB9B, RABGEF1, RABL2B, RAD50, RAD51B, RAD52, RAD54B,
RALA, RALGPS1, RALYL, RAMAC, RANBP17, RANBP3, RANBP3L, RAP1GDS1, RAP2A, RAP2B, RAPGEF5, RAPGEF6, RAPGEFL1, RARS1, RASA1, RASA2, RASD1, RASGEF1B, RASGRF2, RASGRP1, RASGRP3, RASSF2, RB1CC1, RBBP6, RBBP7,
RBBP9, RBKS, RBL1, RBM14-RBM4, RBM17, RBM18, RBM20, RBM24, RBM27-POU4F3, RBM28, RBM34, RBMS1, RBMS3, RBP1, RBP3, RBPJ, RBPMS2, RCAN1, RCAN2, RCAN3, RCHY1, RCSD1, RDH10, REEP2, RELN,
REPS1, REPS2, RETREG1, REV1, RFC4, RFC5, RFTN2, RFX5, RFXAP, RGL1, RGMA, RGPD8, RGS12, RGS17, RGS4, RGS7, RGS7BP, RHBDF1, RHBDL3, RHEB, RHOA, RHOBTB2, RHOBTB3, RHOJ, RHOT2,
RHOV, RHPN2, RIC3, RIC8B, RIDA, RIGI, RIMBP3, RIMKLA, RIMS1, RIMS2, RIMS3, RIMS4, RIN2, RING1, RINL, RIOX1, RIPOR2, RIT2, RLIG1, RMC1, RMND1, RMND5B, RNASEH2B, RNF103-CHMP3, RNF115,
RNF13, RNF130, RNF135, RNF14, RNF144B, RNF146, RNF149, RNF152, RNF170, RNF180, RNF181, RNF182, RNF228, RNF44, RNF8, RNGTT, RNPC3, ROBO2, ROBO4, ROCK1, ROCK2, ROR1, RP2, RPAIN, RPAP3,
RPEL1, RPGR, RPGRIP1L, RPL10A, RPL17-C18orf32, RPL26, RPL36A, RPL36A-HNRNPH2, RPL5, RPL7L1, RPP40, RPRM, RPS10, RPS10-NUDT3, RPS19, RPS3, RPS6KA3, RPS7, RRAGB, RRP8, RSAD1, RSBN1, RSC1A1, RSF1, RSL1D1,
RSL24D1, RSPH3, RSPO3, RSRC1, RTBDN, RTCA, RTKN2, RTL6, RTN1, RTN4IP1, RTN4RL1, RTTN, RUBCNL, RUFY1, RUFY3, RUNDC3B, RUNX1T1, RUSC1, RUVBL2, RWDD2B, RXRG, RYR2, S100A4, SAAL1, SACK1B,
SALL4, SAMD4A, SAMHD1, SAP30BP, SAR1A, SARS2, SAT1, SAV1, SBF2, SCAI, SCAPER, SCCPDH, SCD5, SCFD2, SCG2, SCG3, SCG5, SCHIP1, SCIN, SCLT1, SCML1, SCML2, SCN1A, SCN3B, SCN5A,
SCN8A, SCN9A, SCOC, SCRG1, SCRIB, SCRN1, SCRT1, SCRT2, SDAD1, SDC2, SDCCAG8, SDHAF2, SDHD, SDR16C5, SEC22B, SEC23A, SEC23IP, SEC24D, SEC31A, SEC61A1, SEC62, SEC63, SEL1L, SELENOP, SELENOS,
SELENOT, SELENOW, SEMA3C, SEMA3D, SEMA3E, SEMA4A, SEMA4F, SEMA5A, SEMA6D, SENP3-EIF4A1, SENP7, SEPHS2, SEPSECS, SEPTIN10, SEPTIN4, SERAC1, SERPINA1, SERPINA3, SERPINB6, SERPINB9, SERPINI1, SERTAD4, SESN2, SETBP1, SETD1A,
SETD3, SETD6, SETDB2, SETX, SEZ6, SEZ6L, SF1, SF3A1, SF3B5, SFR1, SFRP1, SFRP2, SFSWAP, SFXN3, SGCB, SGCG, SGIP1, SGK1, SGK3, SGO2, SGTB, SH3BGRL2, SH3BGRL3, SH3GL3, SH3GLB2,
SH3RF2, SHANK1, SHANK2, SHARPIN, SHB, SHC3, SHC4, SHE, SHH, SHISA2, SHISA6, SHISA9, SHPRH, SHQ1, SHROOM2, SHROOM4, SHTN1, SIGLEC10, SIK2, SIK3, SIM1, SIMC1, SIPA1L1, SIPA1L2, SIPA1L3
